Organism: Saccharomyces cerevisiae S288C
Source: Gene Ontology annotations
Aspect: cellular component
Evidence codes: IEA electronic annotation; IPI physical interaction

Genes annotated directly (2):
- MLH1 (mismatch repair ATPase MLH1): part of, IPI PMID:10570173; IPI with MLH2 PMID:10570173
- MLH2 (mismatch repair protein MLH2): part of, IPI PMID:10570173; IPI with MLH1 PMID:10570173; IEA

GO term: MutLbeta complex
A heterodimer involved in the recognition of base-base and small insertion/deletion mismatches. In human the complex consists of two subunits, MLH1 and PMS1.
Identifier: GO:0032390
Synonyms: MLH1/PMS1 complex
Parent terms: is a mismatch repair complex; is a nuclear protein-containing complex
